# type 3 galanin receptor binding

Organism: Canis lupus familiaris
Source: Gene Ontology annotations
Aspect: molecular function
Evidence codes: ISS sequence or structural similarity

Binding to a type 3 galanin receptor.

Genes annotated directly (1):
- GAL (galanin and GMAP prepropeptide): enables, ISS

Identifier: GO:0031766
Parent terms: is a galanin receptor binding
